# alpha,alpha-trehalase activity

Organism: Aspergillus nidulans FGSC A4
Source: Gene Ontology annotations
Aspect: molecular function
Evidence codes: IBA biological aspect of ancestor; IEA electronic annotation; IMP mutant phenotype

Catalysis of the reaction: alpha,alpha-trehalose + H2O = 2 D-glucose.

Genes annotated directly (2):
- treA (acid trehalase treA): enables, IMP PMID:9140977; IBA; IEA
- treB: enables, IBA; IEA

Identifier: GO:0004555
Parent terms: is a trehalase activity
